Structure: wing disc ventral compartment
Species: Drosophila melanogaster
Database: Alliance of Genome Resources curated wild-type expression
Description: The ventral compartment of the wing disc.
Identifier: FBbt:00111537
Parent terms: is a dorsal thoracic disc ventral compartment; part of wing disc

Genes expressed here (2):
- alphaTub84B (alpha-Tubulin at 84B): (third instar larval stage, in situ reporter) PMID:22280890
- Rbfox1 (RNA-binding Fox protein 1): (wandering third instar larval stage, in situ reporter) PMID:15533826; (wandering third instar larval stage, RNA in situ) PMID:15533826
